# iron ion import

Organism: Homo sapiens
Source: Harmonizome dataset GO Biological Process Annotations 2015
Set type: biological process

The directed movement of iron ions into a cell or organelle. (Gene Ontology, GO_0097286)

Genes (10):
MELTF, TFRC, STEAP3, SLC11A2, PICALM, STEAP2, STEAP1B, STEAP4, STEAP1, HFE

Link: http://amigo.geneontology.org/amigo/term/GO:0097286
